THIAMINE HYDROCHLORIDE
Homo sapiens, DSigDB

Evidence: approved drug, PubChem bioassay activity

Targets (2):
- DRD2 (dopamine receptor D2)
- ABCB1 (ATP binding cassette subfamily B member 1)
